Organism: Xenopus laevis
Source: Gene Ontology annotations
Aspect: cellular component
Evidence codes: IEA electronic annotation

Genes annotated directly (2):
- acd.L: part of, IEA
- acd.S: part of, IEA

Further genes annotated to more specific terms (1):
tert.L

GO term: telomerase holoenzyme complex
Telomerase is a ribonucleoprotein enzyme complex, with a minimal catalytic core composed of a catalytic reverse transcriptase subunit and an RNA subunit that provides the template for telomeric DNA addition. In vivo, the holoenzyme complex often contains additional subunits.
Identifier: GO:0005697
Parent terms: is a nuclear protein-containing complex; is a catalytic complex; is a ribonucleoprotein complex
Child terms with annotated genes: telomerase catalytic core complex (1)
